# ubiquitin protein ligase binding

Organism: Canis lupus familiaris
Source: Gene Ontology annotations
Aspect: molecular function
Evidence codes: IBA biological aspect of ancestor; IEA electronic annotation; ISS sequence or structural similarity

Binding to a ubiquitin protein ligase enzyme, any of the E3 proteins.

Genes annotated directly (3):
- CLU (clusterin): enables, IEA; ISS
- A0A8I3N7J8: enables, IBA
- SPOPL (speckle type BTB/POZ protein like): enables, IBA

Genes annotated directly: enables, IEA (152):
A0A8I3NGQ0 A0A8I3PWU4 ABCB1 ACVR1B AMBRA1 ANKRA2 APBB1 APC ARRB2 ARRDC1 ATP6V0C AUP1 BAG1 BAG5 BAG6 BCL10 BCL2 BRCA1 CACUL1 CALR CAMLG CASC3 CASP10 CBS CHEK2
CUL2 CUL3 CUL4B CUL5 CUL9 DAXX DAZAP2 DBT DNAJA1 DTX1 EGFR ERBB3 ERLIN1 ERLIN2 FAF1 FAF2 FANCL FBXO7 FBXW7 FHIT FOXO1 FZD4 FZD5 FZD6 GLMN
GSK3B HAPSTR1 HDAC6 HIF1A HLTF HM13 HSP90AA1 HSPA5 HSPA9 IKBKE IKBKG JAK1 JKAMP JUN KCNH2 KCNQ1 KDM4A LIMK1 LOC119877539 LRPPRC MC4R MFHAS1 MFN2 MYOD1 NAE1
NDUFS2 NEDD8 NFE2L2 NFKBIA NGFR NKD2 NLK NPLOC4 OTUB1 PA2G4 PACRG PATZ1 PDLIM2 PER1 PER3 PIAS2 PIAS4 PINK1 PRDX6 PRKAR1A PRKN PSMD1 RAD18 RALA RALB
RELA RIPK1 RNF186 RNF20 RNF31 RNF40 RPL23 RRAGA RTN4 SCN5A SHPRH SKI SLF1 SLF2 SMAD5 SMAD6 SMAD7 SMG5 SNCAIP SNX9 STUB1 STX8 SYT11 TANK TCP1
TNFRSF1B TPI1 TRAF2 TRAF4 TRAF5 TRIB2 TRIB3 TRIM28 TRIM37 TSG101 TUBA1B TXNIP UBE2B UBE2G1 UBE2J1 UBE2J2 UBE2K UBE2T UBE2W UQCRC1 USP13 USP25 VCL VCP WRAP53
XRCC5 YOD1

Genes annotated directly: enables, IBA; IEA (10):
- AXIN1 (axin 1)
- AXIN2 (axin 2)
- CCDC50 (coiled-coil domain containing 50)
- DET1 (DET1 partner of COP1 E3 ubiquitin ligase)
- FATE1 (fetal and adult testis expressed 1)
- GABARAP (GABA type A receptor-associated protein)
- GGN (gametogenetin)
- LTBR (lymphotoxin beta receptor)
- MAP1LC3C (microtubule associated protein 1 light chain 3 gamma)
- SPOP (speckle type BTB/POZ protein)

Genes annotated directly: enables, IEA; IBA (6):
- CUL4A (cullin 4A)
- LOC119868778 (cullin-4B-like)
- CUL1 (cullin 1)
- CACYBP (calcyclin binding protein)
- A0A8I3PKY7
- LOC119868768 (cullin-4B-like)

Identifier: GO:0031625
Synonyms: ubiquitin ligase binding
Parent terms: is a ubiquitin-like protein ligase binding
